Gene set: Mediodorsal nucleus of the thalamus, lateral part
Species: Mus musculus (genes given as human orthologs)
Database: Harmonizome dataset Allen Brain Atlas Adult Mouse Brain Tissue Gene Expression Profiles
Set type: tissue
Association: gene-tissue associations by differential expression of gene across tissues
Measurement: gene expression by in situ hybridization

High expression (685):
OC90, RBMS1, PCDHA5, ZAP70, GKN2, ASF1A, HIP1R, RNF220, SUSD3, MRGBP, TEKTL1, TOGARAM2, MGST2, GSS, NANOS3, PLGRKT, MB21D2, ZNF579, CCDC177, NOPCHAP1, NXT1, IGF1R, DLC1, GABRB2, SUN2,
ZCCHC3, LSM6, SCAI, MAP3K8, GPR4, ST6GALNAC1, UROS, CNTN4, PARD6A, ZMAT4, DSG3, CXCL6, KCNJ12, COL2A1, NDOR1, MYO5C, DDAH1, AMOTL1, NAPSA, CHRNA4, SAYSD1, KCNC2, HSPBAP1, OR4C3, NTNG1,
RBFOX1, SEPTIN10, AFAP1, CCDC136, AOC3, SHC3, LYPD6, PAX1, NEB, CLMN, TECTA, CACNA1G, RAB3C, NSMF, MICAL3, FAM221B, TLK2, ATP10A, MYO3B, LEF1, GPR12, IL15RA, PLEKHG1, CACNA1C, MOSPD2,
SYT9, GRM1, TAF1, IRAG1, FABP1, ENDOU, OSBPL5, UNC80, CREG1, PTPN4, NIN, EML1, CCDC134, STARD6, DIXDC1, TLN2, ERO1B, ARHGEF5, CDKL1, GDF11, LRTM2, OR14J1, RNF145, KLHL11, RIT1,
FLNB, PRKCD, PGK1, PTPN3, NECAB1, SLC35E2B, BLTP3B, PDP1, SAMD5, RORA, LYPD8, XYLT2, PSTPIP1, MRPS28, PLPP4, APOL6, DHX35, IRS2, RCSD1, TMPRSS15, PRKCH, IFNB1, ABHD12B, UMODL1, GSTO2,
C1QTNF6, ARSJ, OXSR1, ANAPC7, GPR132, ADARB1, ESYT2, SLITRK6, SLC7A13, PMVK, TMEM131, HENMT1, GTF2IRD1, TRPM6, RHBDD3, C11orf65, LIN37, MTA2, ZDHHC22, PPP4R4, RAD50, HRH3, MIF4GD, BMERB1, DUS4L,
RASL11A, OFD1, GRID2IP, GBA2, PCP4, LMNTD2, SCARF1, CYP46A1, CACNA1B, OPRM1, VANGL1, AGFG1, MBIP, GABRA4, SUB1, SHISAL1, LRRTM1, FRYL, SLC17A6, ZC2HC1B, RBM45, OLR1, RAMP3, STOX1, ADAMTS17,
BBS9, ATP11A, TTC19, BMAL1, PHKA2, PRKG2, NDC80, ARL3, PRKDC, CHCHD3, MEGF9, DNAJC25, RSPO1, NDUFA10, LOXL2, CNNM1, LOC100506944, FAM185A, CTRC, VHL, AVPR2, PROX1, SPSB3, AMT, ANKRD34C,
TMEM258, MYO1B, TMEM150A, CTNNB1, FHDC1, TAFA4, NEK1, MATCAP1, ADGRA1, XRRA1, LHFPL6, RIMS3, IRF8, CHST11, USP15, PHLPP1, PAXX, B4GALT5, SNTB1, PROS1, SMAD1, SPTLC2, MARCO, SH3D19, SP2,
CTNND1, IMP4, COLEC11, UTP14C, SNX29, TBC1D25, TCF7L2, INPP5A, MAP3K9, PEAK1, COASY, SECISBP2L, BOD1L1, CCDC18, CWH43, NFATC1, CHST6, SCN2B, SLC23A2, INPP4B, ORC2, XKR9, GPAT2, L1CAM, SMAD2,
TMEM127, ABHD13, CORT, MSL1, TMEM163, OSBPL3, CDAN1, SERBP1, GRK3, MGST3, SHISA9, CPNE7, ZNF658, MCCC2, OR6N1, CCDC28A, EPHA1, KAT14, KPNA2, AKR1E2, KLF6, ADARB2, SYT7, GNB3, CORO1B,
ZSCAN5B, TLCD4, POLR2A, LTN1, SLFN12L, IQCE, LY6G6C, KRT1, RUFY2, NT5DC3, PROM2, SPTAN1, IL5, ADGRF1, ZDHHC17, LONP1, CRELD1, HOOK1, SLC6A17, CFAP161, SPATA33, WNT4, GTSF1, C8G, COL12A1,
FAM110B, AVPI1, ZC3H12A, GABBR2, GDPD5, MCUB, GABRD, PRELID1, TUBB3, ZBTB38, UBE2E3, ARSA, HJV, AQP2, SLC29A1, PKMYT1, ZFAND6, IAH1, PTPRN2, SCIN, PALM2AKAP2, WRAP73, MMP10, SLITRK3, GJC1,
PLCB4, ARL8A, DDHD1, TAGAP, POLB, MICAL2, RCAN2, PPP2R2D, KRT75, RGS16, GPR153, THSD7B, ADAD2, OGG1, RTTN, CHST10, TSPAN14, NT5E, ORC4, STRBP, STRAP, GALNT17, CES5A, GPC1, RAB37,
CTNNBIP1, ARHGEF40, SDK2, MARCHF5, DDX21, CERS4, TET2, AMTN, TENT4B, EHBP1, RRM2, ARL14EP, SLC25A37, DNAJC4, CCDC169-SOHLH2, ATXN7L2, TTC5, SERPINB4, SERPINB2, NSF, REV1, OXR1, LOC100129520, MGAT5B, DYNC2I1,
TTLL7, ST6GALNAC3, ZDHHC11, NDUFA7, MS4A7, IGSF9B, CYP2R1, TLR9, RIPK1, SPESP1, RREB1, ZWILCH, ITGBL1, VGLL2, BOK, MDFI, TBCK, PPP2R5D, NRIP3, KDM3B, RETREG1, ZFHX3, GLOD5, DLGAP4, RIMOC1,
PRP4K, GPR151, NCOA3, RASSF3, APBB2, TEX38, TXNDC2, SPTSSB, ZNF804A, DEPDC5, TIPARP, PDCD1, ARID5B, RHOBTB3, ELF1, TYK2, SIRT7, PPP2CB, HOATZ, ME1, HS6ST1, CACNG5, EXTL3, MMRN1, FAM20C,
VCF1, PTER, RIC8A, ATOSB, ISM1, AKAP10, ADAMTS19, TMPRSS3, NKAPD1, MFN2, MRPS7, SLC7A8, C1QL4, FGF17, TBXT, GBX2, GCKR, PANK1, FRAS1, FAM81B, KRT5, MEDAG, ANKRD2, TSC2, ZRANB1,
AGRN, CAPN13, BCCIP, CDYL, IL1RAP, TRUB1, STUM, NUDT15, CNKSR3, DYNC1LI1, LHFPL3, TANC1, STAU2, GRK5, GOT2, CORO2A, ASB10, STOX2, TIMP3, UBE2E1, COL25A1, ZKSCAN5, PAQR8, ATP11C, STK11,
CKB, RASGEF1B, CRYBG1, CD53, SHC1, PAK1IP1, CEND1, SEMA4G, ZNF423, ADAMTS15, SRRM4, ZSWIM2, BSN, DCLK2, FGF16, NEK6, SPA17, PTPN14, RAB11A, MTHFS, MVK, RBM27, MARS1, NSMCE2, NR2C1,
NANOS2, GALK2, AKAP13, ALPI, STXBP4, OSMR, IBA57, OTX2, TAS2R13, TOP3A, ASPSCR1, F2R, GLIPR2, SPON1, MYO5A, PEPD, P2RY1, ELMO1, AIMP1, RRAD, IYD, RAB4A, PRC1, TSSK4, RIMS2,
ADGRD1, GBE1, SNX25, PRR16, MYRIP, PHACTR4, SLC24A3, ZNF18, WDR37, ADRA2B, ZBTB4, TXNDC8, HOXA2, ZNF804B, WNK2, EPHA8, KCNA4, PAMR1, TINAG, RHOU, STYXL2, STX5, NMNAT2, TROAP, SOCS6,
WDR45, SLC28A1, SCUBE2, FN3K, BRDT, EPS8L2, C1orf174, CD93, CFAP70, TDP1, C8orf76, SPOUT1, MAOB, ASAP2, EML3, DRD3, MEOX2, LRRC7, KCNJ9, TBK1, SLC39A13, TMBIM4, ZNF605, DNAAF3, MEF2A,
KLHL18, KCNS2, CHRNE, CENPK, TRPC3, ZNF296, ATF7IP2, RIMS1, FHOD3, FRMPD4, TRPM5, C1QTNF7, CNMD, TOX3, RGS8, ENTREP1, CDNF, DUSP4, STK32B, WWC1, TRIT1, GGT7, TM7SF2, CRYBG2, CBX4,
TNFRSF18, ARK2C, ARHGEF2, ZCCHC7, CDKL5, CHML, ANXA6, KCNH6, HIVEP1, FAR2, FAM89A, PPARD, PMEL, SPEM2, EPB41L4B, RCN3, WDCP, RYBP, UQCC2, SLC1A2, SLC6A7, PCOLCE, RHOC, SHPRH, CEMIP2,
OR4K5, HVCN1, SLC1A1, ATG4B, OPN3, SLC24A2, PRDM1, CAPN10, VWA3B, MLF2, KCNIP4, ATP1B1, ASB14, DSCC1, RTL6, GASK1A, MFSD12, ITSN1, MVD, VDR, MRPL9, IFITM5, TRPV4, LYRM4, PTPN7,
SHANK3, STARD9, OR5J2, DNAJC6, CD3D, THY1, NHERF1, ATP5F1D, CABCOCO1, C11orf87, PTPN23, ZBP1, ID4, PARP1, COMT, SERPINB13, SUSD1, TIAM1, ENOX1, YBEY, ZNF217, CFAP126, SNX31, UBTD1, TNFAIP8,
CYYR1, ROS1, BTBD7, ALX4, MIER2, C16orf96, HPGD, NXPE4, HUS1B, ADAMTSL2

Low expression (570):
MUC6, SLC26A8, KCNC4, IZUMO1R, ZG16, RBMX2, GUCA1B, KCNV2, TGM6, GNAZ, B4GALT6, GRXCR2, IGSF3, MTHFD2, GPR85, PENK, SLC32A1, GMFB, ATP13A3, LRRC66, BEST2, COQ4, MAML3, KCNIP1, FHL5,
NRAP, C5AR1, PMCH, SSBP2, COL6A1, PP2D1, TMPRSS6, SGCD, INTS7, BRD8, MCM3AP, MCRIP2, RGS10, KIFC1, NLRP3, KCNK13, ARL5B, SLC9B1, PARM1, TMPRSS11D, TFAP2A, TRPC7, ITIH1, ACKR1, CNOT4,
STAC2, SLC19A2, FAM90A1, PPP1R7, SLC31A2, SERPINI1, PAX9, ASPHD2, PRMT2IP, NUFIP1, NFXL1, SOCS5, GREM2, KLK5, GAD1, AGTR1, SKI, RYR2, PINX1, GLIS2, CABP7, ILF2, LAMP5, PFKFB3, GALNT15,
MCEMP1, PIPOX, SCG3, ITFG1, EPB41L1, DNAJB12, IPMK, LAMTOR1, GINS4, LRRC69, DGKD, INHBC, SRGAP3, PDIA3, CRHR1, CDKN2B, ADAT2, RBCK1, DKKL1, TMED6, TLE3, VAMP4, RABL3, CD200R1, PKIG,
SLC52A2, FSCN2, SLC27A2, UGP2, NAA60, MRGPRX3, NEGR1, DOK5, OTUD6B, RCAN1, TAF4B, IDO1, RELN, FAIM, NGEF, SOAT2, CACNA1H, SH3BP5, RBL1, ELL3, SMIM19, SSH2, SLC30A4, SLC22A13, GORASP1,
WASHC1, FRZB, GJD2, HSD17B2, SLC35A4, USP25, MAP3K21, SLA, DTNBP1, DCAF4, HIP1, CNR1, ADGRL2, ASB2, PARD3, XK, GMPPB, BDKRB1, WSCD2, OR51D1, ELMOD1, GRPR, THBD, TERF2IP, CCNB1,
MED9, ADAM33, DPF2, HPCA, HLA-A, ZNF354A, LCA5L, PHACTR1, TMEM218, DNER, CIP2A, MBNL3, DHRS7, YWHAB, ENTPD6, ARHGEF39, GFM2, MAPRE1, LMO2, VGLL4, ARHGAP33, RASSF8, HTRA1, TRMT9B, CDKN2C,
DPAGT1, SGPP1, FGL2, RPS12, ADA, GLG1, TAX1BP1, HOXD10, CHRD, GPR171, GLDN, MUC5B, LIFR, MAP4K1, GAD2, MRPS18C, LSM2, APLNR, SOX14, CMTM3, NCR1, HIPK4, PIN4, PLA2G2C, TRAF3IP3,
CTSK, ERP29, LAP3, SYN3, ACTR3, FLJ22184, DEPDC1B, NUTF2, RRP36, ART5, HPCAL1, ARNT2, SLC10A6, CAPN9, L3MBTL4, LRRTM3, TRIM42, KLK3, PDE11A, SOX6, LXN, IRX4, SLC16A4, CLIP4, BRICD5,
CBLC, DPPA5, TNPO1, RAX, CCRL2, EMP2, FOXG1, CCHCR1, DLG2, PAPOLA, ABCC9, COL7A1, APOC2, GOLGA7B, CHST15, ALCAM, FOSL2, XIRP1, RPS7, BCAS2, RASIP1, CDX2, PRKCI, TMEM128, ETV3,
SLC16A14, CYGB, TAF1D, SIGMAR1, GTF2A2, DLX2, CFI, PRMT2, PABPC4, ATP8A1, NAT2, SLC9A6, PHPT1, C1GALT1, ATP12A, TRIQK, LIME1, FUNDC1, CRH, TRAPPC2L, AFDN, TMT1B, ERBB4, CNRIP1, GSTM4,
KPNA3, SPNS2, SERPINA3, UBE2G2, OLFML2B, ACTC1, IAPP, RWDD2B, ZNF770, ART4, CRYBB1, ARL5A, RECQL4, ROBO2, SPTB, BARX1, ZNF420, RPS6KA6, MIDEAS, PFN2, MSRB2, SIPA1L1, SYNE4, CYSLTR2, TMCC3,
FGF4, TRIM71, FXYD6, OXA1L, CAMK2G, MARCHF1, DPYSL4, CRTAC1, MAN1A1, DDRGK1, LRRC8E, MPEG1, RNF139, ORMDL3, ADRA2A, TIMM50, CKAP2L, OVCA2, EFHD1, STX1B, POLD2, ACAP1, CPLX4, ARHGAP22, RPS19,
CBX3, ME2, NPTX1, SLC16A8, ASPH, LRRC1, ST6GALNAC4, SLC9A9, SLC16A6, KRT7, ATP6V1B2, LPP, FHIT, MLC1, SORL1, RNF128, NETO1, FRG1, OMG, TMEM100, PDE1C, RADIL, GOLPH3L, ADAT1, DHRS7C,
TOPORS, ZNF623, TNF, E2F3, PROC, CNTD1, AFF4, CHCHD6, TENT5A, PPIP5K2, ADRA1A, SDF2, CYB561A3, MCOLN3, CYBC1, PLA2G10, ZNF24, PID1, ZNF691, SLC35F1, RETN, RNF40, STK40, SAMD4A, FAM135B,
PANX3, ABLIM2, CCNH, GLE1, GPR149, PIK3R1, ZNF583, ADAM18, LIAS, FGF1, CSNK2B, RELB, ITPKC, AP1G2, SNRNP200, VMO1, TOP2B, FBXO43, NDN, NAA20, MPPED2, RASL11B, CYP39A1, TMEFF1, DHX29,
BSCL2, SF3A1, CTSE, ATL2, SLC35B2, GET4, G6PC1, KIF23, GPR84, LDOC1, RNASEH2B, TRIR, GNG11, GSE1, PAGR1, AGPAT4, TPP1, PLA1A, SLC26A6, OPHN1, VAMP8, ZBTB39, RND3, SI, CIAO3,
PCDHB14, FHL2, MSTN, PAH, IHH, RAMP1, TTC3, IL13, ABI2, RPS20, ACADL, HNMT, SLC5A11, SRPRA, IGF2BP3, GTF2H4, MATCAP2, PAX3, TMEM52B, SIX1, SMAGP, ERBB2, LNPEP, KLHL15, NEURL1,
EEFSEC, HOXC9, REX1BD, GAB3, KPNA1, CPA3, TULP4, RAB43, UBASH3B, CD19, GPT, IDS, GCNT2, HDGF, PRKACB, SHISA2, NKAIN3, PPM1D, CCDC178, SYT12, APLP1, LHX4, SEMA4A, PTHLH, CACNA1E,
CSK, LENEP, C1orf74, CCN3, FNDC3A, PRELID3A, MNMIP1, PKP3, LCORL, PHYHIPL, IPO8, FBN1, PDGFB, STK3, FASLG, KRTAP13-2, SEPTIN14, ARX, DPH6, SLC6A1, NCAM2, MED8, SLC35F5, ZNF202, CPT1C,
HARS1, PSENEN, RAB2A, ALKBH5, RNF4, TRIB2, GNPNAT1, PALS1, EXOC7, TRERF1, SDR16C5, SBNO1, EVA1A, LRRC63, EPX, PTBP3, SLC18A1, SCRG1, C1orf21, GCGR, PLXNA3, WDR18, PKN1, SST, DEPDC1,
NEU2, SH3RF3, RYK, IRAK4, IQSEC3, DET1, HOXB13, CALN1, IL16, TOMM70, TAC1, CDK2AP1, PYCR3, ERLIN2, NAA10, MAP2K1, GALK1, RGS14, RPP25, CDT1, SKIDA1, ACTG1, MEIS2, IMPA2, SDCBP,
STC2, SEMA3A, PDE1A, LCK, CCL1, SLC5A7, ATP2B4, CHMP2A, TMEM109, CATSPER1, OSR1, CDKN2AIP, DSC3, COL6A2, ELOVL3, SERPINE1, MELK, DSCAM, CLN3, ATG9B
